Neuronal intermediate progenitor cell, Brain
Homo sapiens, CellMarker 2.0

Papers: Chromatin and gene-regulatory dynamics of the developing human cerebral cortex at single-cell resolution. Cell 2021 (PMID 34390642)
Tissue: Brain
Condition: normal

Marker genes (3):
- PPP1R17 (protein phosphatase 1 regulatory subunit 17): experiment (PMID 34390642)
- NEUROG1 (neurogenin 1): experiment (PMID 34390642)
- EOMES (eomesodermin): experiment (PMID 34390642)
